Organism: Homo sapiens
Source: DisGeNET, all sources
Class: Congenital Abnormality

Score 0.1 to 0.3 (13):
PDE6D, OFD1, KIAA0753, C2CD3, TCTN3, TMEM216, MKS1, CPLANE1, TMEM231, DDX59, CEP120, FAM149B1, KIF7

Score below 0.1, mostly text-mined (1):
RET

Disease: Lobulated tongue
UMLS: C0431564
